Gene set: abnormal sperm number
Species: Mus musculus (genes given as human orthologs)
Database: Harmonizome dataset MPO Gene-Phenotype Associations
Description: increased or decreased numbers of spermatozoa (Mammalian Phenotype Ontology, MP_0002673)
Link: http://www.informatics.jax.org/searches/Phat.cgi?id=MP:0002673
Set type: phenotype
Association: gene-phenotype associations from phenotyping studies of knockout mice
Measurement: association by various assays depending on phenotype

Genes (313):
NPHP4, CENPB, UBR2, CPEB1, LHCGR, PIWIL2, MSH4, OPRM1, KIT, AGFG1, ADIPOR2, ZFP42, HMGA2, ADAD1, GALNT3, GMCL1, VPS54, QKI, PRDM9, SMC1B, IKBKG, CLPP, PROKR2, SGO2, TBPL1,
E2F6, CCNE2, RXFP2, STAG3, FANCC, NPC1, CSF1R, HCN2, SPMAP2, DYNLT2, FOXP3, FASLG, ATAT1, LIPE, SOX2, APAF1, CAPZA3, NR5A1, SPAG16, H1-7, AGO4, GTF2A1, SLC19A2, MYBL1, KATNB1,
FANCM, SCN8A, INPP5B, ADRM1, YBX3, MGAT2, MOV10L1, CYP19A1, MAN2A2, PLD6, GALNTL5, KISS1R, BUB1B, HSPA4L, EPHB6, BRCA2, DNMT3L, ADAMTS2, RBM5, TRPV6, DKKL1, ENO4, JMJD1C, FSHR, CD59,
TGFB2, MDC1, ASPM, ODF1, RXFP1, ATM, ESR1, S100A11, NANOS2, BRCA1, SBF1, PIWIL1, NOS2, EGR4, DAZ2, DNAJA1, HSF2, CHD5, BUB1, AKAP9, FYN, MAP3K4, CCNA1, SOX3, PIN1,
VRK1, EHD4, FKBP6, NXF2, CDK4, CIB1, ARHGDIA, RANBP1, GGT1, SLC26A4, ZFX, PRDM1, LHX3, AK7, KDM2B, CDKN2D, VDR, NR2C2, FOS, GNPAT, UTP14C, ZGLP1, CDKN2A, KL, NUPR1,
SPAG9, HIP1, SYCP3, LRAT, PSMC3IP, PRSS21, ING2, FANCD2, RNF8, REC8, SYCP2, MEI1, STRA8, AURKB, CSNK2A2, RIMBP3, CBX3, DHH, BOLL, HOXA11, IMMP2L, LGR4, TDRD1, GAL3ST1, USP1,
UBE3A, ETV5, RARA, CNBD2, MAD2L2, GAMT, EHD1, IP6K1, VHL, TTLL1, GBA2, KATNAL1, PAFAH1B1, AGPS, FHL5, CELF3, RAD51C, CDK2, NME5, SUN1, KDM3A, CSTF2T, RXRB, CUL4A, NUP210L,
MLH1, TSC22D3, KITLG, RLN1, ACVR2A, PFDN5, SOX8, AKT1, AR, CCNB1IP1, SH2B1, APOB, PHF13, MNS1, MCM8, TERB1, PRDX4, EGR1, TBC1D20, SPO11, GOLGA3, BGLAP, TDRD6, KCNJ6, CREM,
RNF17, CCND2, BAX, PRND, CLCN2, SPATA22, IDO1, HORMAD2, JUND, POLG, ARL4A, MSH5, LOC101929327, CSF1, MEIOB, HOXA10, MEI4, CKS2, PPM1D, LMTK2, M1AP, BTRC, ZBTB16, RANBP9, PANK2,
HSPA4, CATSPERD, DMRTC2, SAFB, ROR2, RSPH1, EIF4G3, ALKBH5, HERC2, MLH3, PICK1, ADGRG2, GJA1, FANCL, UBE2B, BSG, DMC1, P2RX1, MORC1, LIN28A, EPB41L2, WT1, SIX5, GTSF1, NPHP1,
INSL6, TDRD9, MEIG1, SYCE3, AGTPBP1, MCM9, BRWD1, CLDN11, CNOT7, KISS1, SLX4, NKD1, LMNA, SEPTIN12, SLC4A2, CHTF18, NANOS3, TARBP2, STX2, TPST2, PATZ1, CIP2A, EXO1, MAP2, SPINK2,
SCMH1, SIRT1, SIAH1, TDRKH, FKBP4, LHB, SPEF2, NHLH2, CREB3L4, HSP90AA1, TAF4B, SLC12A2, STRBP, TASP1, PPP1CC, ATN1, PMS2, ZC3HC1, GNRHR, HMGA1, PUM1, TSN, HORMAD1, SYCP1, CAMK4,
AFF4, NPEPPS, RABL2A, TAF7L, YBX2, SYCE1, FSHB, CADM1, TSSK6, TNF, FADS2, BCL6, RAD21L1
